Organism: Xenopus laevis
Source: Alliance of Genome Resources disease annotations
Evidence codes: IEA electronic annotation

Associated genes (2):
- alg5.L (ALG5, dolichyl-phosphate beta-glucosyltransferase L homeolog): implicated via orthology, IEA based on ALG5 (Hsa)
- alg5.S (ALG5, dolichyl-phosphate beta-glucosyltransferase S homeolog): implicated via orthology, IEA based on ALG5 (Hsa)

Disease: polycystic kidney disease 7
A autosomal dominant polycystic kidney disease characterized by the development of small kidney cysts and renal interstitial fibrosis causing adult-onset progressive loss of kidney function leading to end-stage kidney disease after around 60 years of age that has material basis in heterozygous mutation in the ALG5 gene on chromosome 13q13.
Identifier: DOID:0060952
Synonyms: ALG5-RELATED DISORDER; PKD7
Parent terms: is a autosomal dominant polycystic kidney disease
